Organism: Homo sapiens
Source: Harmonizome dataset HuGE Navigator Gene-Phenotype Associations
Set type: phenotype
Association: gene-phenotype associations by automated GWAS curation
Measurement: genetic association by text-mining

Genes (29):
CYP2C9, NAT2, CCHCR1, TYMS, XRCC1, HLA-DRB1, CTLA4, HLA-C, TNF, HLA-DQA1, CD86, ERCC2, GSTM1, HLA-B, DPYD, KRAS, CD40, CYP2E1, GSTT1, EGFR, GSTP1, HLA-DQB1, MTHFR, CD28, IL18,
IL1B, CD40LG, CYP2C19, HLA-A

Set: Drug Eruptions
